# XCC

Organism: Homo sapiens
Source: Probes & Drugs

Targets (4):
- ADORA2A (adenosine A2a receptor): biochemical pActivity 6.07; cellular pActivity 6.22
- ADORA3 (adenosine A3 receptor): biochemical pActivity 5.4; cellular pActivity 5.41
- ADORA2B (adenosine A2b receptor): antagonist; biochemical pActivity 7.3; cellular pActivity 7.4
- ADORA1 (adenosine A1 receptor): biochemical pActivity 7.24; cellular pActivity 6.76
